# ZNF346 (zinc finger protein 346)

Organism: Homo sapiens
Source: ChEA3 tissue library, muscle
Content: genes co-expressed with the factor in samples of this tissue

Co-expressed genes (300):
ACP6, C6orf163, HUWE1, TRAPPC12, MAPKAPK5, TSEN2, ZFPM2, INSR, ZNF620, PZP, PIAS2, ARID1B, BCAS3, GARNL3, BTBD18, NCOR1, MTR, KDM3B, ZNF619, ITIH6, CXCR6, NEK4, CLK3, VPS13D, ZXDC,
TUT4, AFF1, ANKHD1, MTOR, ATF7IP, SDHAP2, FHIP1A, RP11-647O20.1, DMD, GATAD2B, FAM193A, SYNE2, TNRC6B, UBN2, ACVR2B, ARL11, FILIP1, PUM1, TCEANC, DRC12, LRCH3, ZFYVE26, PRSS42P, ASH1L, USP24,
XPNPEP3, TRPV3, UBR4, HECTD4, DIP2A, MPPED2, DNHD1, MITF, TNRC6C, CLASP1, SOX6, TACC2, RALGAPA1, USP28, TMEM14EP, MRTFB, SLC4A5, HERC2, RP11-213G2.3, KANSL1, STRBP, AF121897.4, ADCY2, SIMC1, ZZEF1,
SPDYE16, PTCD3, CHD7, ZNF233, AC024560.3, ABHD18, RNPC3, HTT, TDRD3, AC004019.10, HTR3B, CBFA2T2, APBA3, PBX1, UBR2, GAPVD1, BPTF, TTN, FLJ42102, SPATA31G1, AP003068.18, VWA8, QKI, CH17-472G23.4, TRPV1,
KAT6B, LRRC37A2, UBE4B, MYO18B, GARRE1, CELF1, TNIK, ESRRG, SNX27, TUBGCP4, SSBP2, ZNF44, CTD-2540L5.9, LMTK2, KIAA1217, KDM2B, ARSG, TPCN2, ABCA5, KMT2C, UNC13B, UNC13C, KANSL1L, EHMT1, EPS15,
POLR2J2, WDR73, EPB41L4A, RP11-390M11.1, GPHN, LONP2, SCAF8, PCM1, RP11-175B9.2, MAVS, ZNF236, ZNF767P, CECR2, CEP350, ZBTB16, MRPS30, ATP8A2P2, CMYA5, WDR33, RP11-823P9.3, DEPDC5, SIX6, FBXO42, TAS2R18P, GTF2IRD2B,
DIS3L2, ARL17B, VPS13A, CFAP74, ZNF652, GAB1, PCDHGA8, AKAP6, PEX1, PRKCH, ZNF548, KIF13A, DBF4B, SETBP1, EMSY, MLIP, RP11-177N22.2, CTNNA3, RP4-800M22.2, MARCHF6, SH3GL1P1, CDC20B, HERC2P9, ZNF589, MAK,
WDR7, ZNF407, SCAI, MAP4K1, CMSS1, STAG3L2, YBX2, ZNF91, AC096949.1, RPS6KL1, LNPEP, EPHX2, SLC60A2, EP300, ZNF552, N4BP2L2, POU2F1, ZNF776, ZNF250, TAS2R30, OXNAD1, NFX1, MFSD1P1, CLASP2, MACROD2,
FADS6, KLHL24, TPRXL, ARID2, MARK3, DRC3, RIC3, ZNF594, RP11-33B1.1, PARP6, MBD5, ZNF808, PPARGC1B, ZNF844, NOL9, ELF2, AC004076.7, MED13L, ABCC9, ZNF780B, VPS53, SMYD4, RNF214, TNRC6A, DPF3,
PROX1, SHPRH, HFM1, BLTP1, L3MBTL1, BAZ2B, NEK10, EPB41, ZNF782, ACTR3B, B3GALNT2, RP3-509L4.3, GIGYF2, DDX18P5, ITGAD, TSPYL6, RALGAPA2, NFRKB, DENND2C, ACACB, HERC1, DPY19L1P1, ZNF169, RASGRP3, MYOM1,
CTD-2146O16.1, FBXO27, ZNF398, KAT6A, GCFC2, NICN1, POLR2J3, TBC1D8, ZNF70, UVRAG, SLC25A27, L3MBTL4, ZNF814, RREB1, TNKS2, PPP1R26P1, GTF2IP7, KALRN, PCCA, ATAD2B, FYB2, GRM6, PPP6R3, SHROOM4, AC107081.1,
LRIG2, PRKAA2, DUOX1, ATXN2, NRDE2, MDN1, NCOA6, ZNF500, CLTCL1, EGF, ZC3H6, PTPRM, MTCO3P11, DDX3P1, FOXK1, NHLRC2, ZNF235, TFDP2, INSL6, ANO5, ELMOD3, STAG3, LARP4B, NOVA1, PKD1L1
